Transcription factor: Sap18 (Sin3A-associated polypeptide 18)
Species: Mus musculus
Database: TransmiR v3, ChIP-seq

Level 1: binding at a predicted promoter (5):
- mmu-mir-101c
- mmu-mir-339
- mmu-mir-6236
- mmu-mir-7002
- mmu-mir-7073

Level 2: binding at a promoter supported by high-throughput data (7):
mmu-mir-3062 mmu-mir-3084-1 mmu-mir-3094 mmu-mir-6900 mmu-mir-6907 mmu-mir-7024 mmu-mir-7674
